Phenotype: regulation of neuroblast proliferation
Species: Danio rerio
Database: ZFIN single-gene phenotypes, by affected structure or process
Description: Any process that modulates the frequency, rate or extent of neuroblast proliferation.
Identifier: GO:1902692
Parent terms: is a regulation of neural precursor cell proliferation
Regulates: regulates neuroblast proliferation
Aspect: biological process

Genes whose perturbation gives this phenotype (1):
- thap11 (THAP domain containing 11): (disrupted) WT + MO1-thap11 ZDB-PUB-170428-1
